# abnormal dentin morphology

Organism: Mus musculus
Source: Mouse Genome Informatics, Mammalian Phenotype annotations of single-gene genotypes

any structural anomaly in the hard portion of the tooth surrounding the pulp, covered by enamel on the crown and cementum on the root

Genes whose perturbation gives this phenotype (17):
- 4930453N24Rik (RIKEN cDNA 4930453N24 gene): 4930453N24Rik<din>/4930453N24Rik<din> PMID:8830097
- Ano5 (anoctamin 5): Ano5<em1Huyi>/Ano5<em1Huyi> PMID:30712070
- Cpne7 (copine VII): Cpne7<tm1Parkj>/Cpne7<tm1Parkj> PMID:38105557
- Dmp1 (dentin matrix protein 1): Dmp1<tm1Mis>/Dmp1<tm1Mis> PMID:14966118
- Dspp (dentin sialophosphoprotein): Dspp<tm1Kul>/Dspp<tm1Kul> PMID:12721295
- Fam20c (FAM20C, golgi associated secretory pathway kinase): Fam20c<tm1Lex>/Fam20c<tm1Lex> PMID:22732358
- Grem2 (gremlin 2, DAN family BMP antagonist): Grem2<tm1Lex>/Grem2<tm1Lex> PMID:24686385
- Itga11 (integrin alpha 11): Itga11<tm1Dgul>/Itga11<tm1Dgul> PMID:17420280
- Nfic (nuclear factor I/C): Nfic<tm1Rmg>/Nfic<tm1Rmg> PMID:12529411
- Notum (notum palmitoleoyl-protein carboxylesterase): Notum<Gt(OST172035)Lex>/Notum<Gt(OST172035)Lex> PMID:30622831
- Pax9 (paired box 9): Pax9<tm1Hpt>/Pax9<tm1Hpt> PMID:16236760
- Postn (periostin, osteoblast specific factor): Postn<tm1Kudo>/Postn<tm1Kudo> PMID:16497272; Postn<tm1Sjc>/Postn<tm1Sjc> PMID:16314533
- Runx2 (runt related transcription factor 2): Runx2<tm1Mjo>/Runx2<tm1Mjo> PMID:10357935
- Sp6 (trans-acting transcription factor 6): Sp6<tm1Yoya>/Sp6<tm1Yoya> PMID:18156176; Sp6<tm1.1Ibmm>/Sp6<tm1.1Ibmm> PMID:18297738
- Ssu2 (ssu-2 homolog): Ssu2<tm1.1Xmx>/Ssu2<+> PMID:27680507; Ssu2<tm1.1Xmx>/Ssu2<tm1.1Xmx> PMID:27680507
- Tnn (tenascin N): Tnn<tm1b(KOMP)Wtsi>/Tnn<tm1b(KOMP)Wtsi> PMID:33552067
- Wnt10a (WNT family member 10A): Wnt10a<tm1.1(KOMP)Vlcg>/Wnt10a<tm1.1(KOMP)Vlcg> PMID:25629078

Further genes annotated to more specific terms (10):
Agpat2 Alpl Bcl11b Col1a1 Csf1 Irx1 Ostm1 Smpd3 Sp3 Tcirg1

Identifier: MP:0002818
Parent terms: is a abnormal tooth hard tissue morphology
Child terms with annotated genes: abnormal dentin development (21)
